Compound: PD182835
Species: Homo sapiens
Database: Probes & Drugs

Targets (11):
- HDAC9 (histone deacetylase 9): biochemical pActivity 7.4; cellular pActivity 4.81
- HDAC10 (histone deacetylase 10): biochemical pActivity 7.4; cellular pActivity 4.81
- HDAC11 (histone deacetylase 11): biochemical pActivity 7.4; cellular pActivity 4.81
- HDAC8 (histone deacetylase 8): biochemical pActivity 7.4; cellular pActivity 4.81
- HDAC5 (histone deacetylase 5): biochemical pActivity 7.4; cellular pActivity 4.81
- HDAC3 (histone deacetylase 3): biochemical pActivity 7.4; cellular pActivity 4.81
- HDAC7 (histone deacetylase 7): biochemical pActivity 7.4; cellular pActivity 4.81
- HDAC4 (histone deacetylase 4): biochemical pActivity 7.4; cellular pActivity 4.81
- HDAC2 (histone deacetylase 2): biochemical pActivity 7.4; cellular pActivity 4.81
- HDAC1 (histone deacetylase 1): biochemical pActivity 7.4; cellular pActivity 4.81
- HDAC6 (histone deacetylase 6): biochemical pActivity 7.4; cellular pActivity 4.81
